CMA1 (Homo sapiens): relations recorded in curated interaction databases

CMA1 interacts with ADAMTS7 (BioGRID) [PMID 33961781]; ADGRV1 (BioGRID) [PMID 33961781]; AGT (HPRD) [PMID 10899625]; CD109 (BioGRID) [PMID 33961781]; CELSR1 (BioGRID) [PMID 33961781]; CELSR2 (BioGRID) [PMID 33961781]; CHRNA5 (BioGRID) [PMID 33961781]; CLSTN3 (BioGRID) [PMID 33961781]; CTBS (BioGRID) [PMID 33961781]; DSC2 (BioGRID) [PMID 33961781]; EDN1 (HPRD) [PMID 9257865]; EDN2 (HPRD) [PMID 9675146]; EDN3 (HPRD) [PMID 9257865]; FAT1 (BioGRID) [PMID 33961781]; FAT4 (BioGRID) [PMID 33961781]; FKBP5 (BioGRID) [PMID 33961781]; FRAS1 (BioGRID) [PMID 33961781]; FREM2 (BioGRID) [PMID 33961781]; FYN (BioGRID) [PMID 22653218]; GALNS (BioGRID) [PMID 33961781]; GALNT18 (BioGRID) [PMID 33961781]; HS3ST1 (BioGRID) [PMID 33961781]; HSPA5 (BioGRID) [PMID 33961781]; IL17RA (BioGRID) [PMID 33961781]; IL1B (BioGRID) [PMID 1919436].
CMA1 interacts with ITIH2 (BioGRID) [PMID 33961781]; JAG2 (BioGRID) [PMID 33961781]; KITLG (HPRD) [PMID 10224464]; LDLR (BioGRID) [PMID 33961781]; LOXL2 (BioGRID) [PMID 33961781]; LRP6 (BioGRID) [PMID 33961781]; MANBA (BioGRID) [PMID 33961781]; MMP1 (HPRD) [PMID 8027075]; MTMR11 (BioGRID) [PMID 33961781]; PCDH20 (BioGRID) [PMID 33961781]; PFN1 (HPRD) [PMID 11751973]; PON2 (BioGRID) [PMID 33961781]; PTPRK (BioGRID) [PMID 33961781]; RRS1 (IntAct/BioGRID) [PMID 30021884]; SERPINA3 (HPRD) [PMID 8226889]; SORL1 (BioGRID) [PMID 33961781]; TOR3A (BioGRID) [PMID 33961781]; TUBB8 (BioGRID) [PMID 33961781]; USP48 (BioGRID) [PMID 36607699]; VWDE (BioGRID) [PMID 33961781].